# Partial chromosome Y deletion

Organism: Homo sapiens
Source: DisGeNET, all sources
Class: Cell or Molecular Dysfunction

Score 0.3 or more (8):
DAZ1, RBMY1A1, TSPY1, USP9Y, DDX3Y, DAZ3, DAZ2, DAZ4

UMLS: C1507149
